Gene set: decreased regulatory t cell number
Species: Mus musculus (genes given as human orthologs)
Database: Harmonizome dataset MPO Gene-Phenotype Associations
Description: reduced number of the specialized subpopulation of T cells that act to suppress activation of the immune system and thus maintain immune system homeostasis and prevent pathological self-reactivity (Mammalian Phenotype Ontology, MP_0004974)
Link: http://www.informatics.jax.org/searches/Phat.cgi?id=MP:0004974
Set type: phenotype
Association: gene-phenotype associations from phenotyping studies of knockout mice
Measurement: association by various assays depending on phenotype

Genes (38):
AIRE, ARL4D, BACH2, BATF, CARD11, CARMIL2, CD1D, CD27, CD28, CD40LG, CD70, CD86, E2F1, FADS1, FOXP3, GPR15, HLA-DQB1, IDO1, IER3, IKBKG, IL15, IL2, IL2RB, LGALS9B, MAP3K14,
MARCHF1, MIR155, NFKB1, NFKBIA, PDCD1, SGO1, TESPA1, THBS1, THEMIS, VDR, XCL1, ZAP70, ZNF335
